Compound: PD226282
Species: Homo sapiens
Database: Probes & Drugs

Targets (18):
- MITF (melanocyte inducing transcription factor): cellular pActivity 4.95
- MCL1 (MCL1 apoptosis regulator, BCL2 family member): biochemical pActivity 5.35
- ALDH1A1 (aldehyde dehydrogenase 1 family member A1): biochemical pActivity 4.7
- DNMT1 (DNA methyltransferase 1): biochemical pActivity 5.32
- HSF1 (heat shock transcription factor 1): cellular pActivity 4.98
- PKM (pyruvate kinase M1/2): biochemical pActivity 4.65
- SAE1 (SUMO1 activating enzyme subunit 1): biochemical pActivity 4.89
- UBA2 (ubiquitin like modifier activating enzyme 2): biochemical pActivity 4.89
- MEN1 (menin 1): biochemical pActivity 4.45
- RORC (RAR related orphan receptor C): biochemical pActivity 5.3
- KMT2A (lysine methyltransferase 2A): biochemical pActivity 4.45
- NPSR1 (neuropeptide S receptor 1): biochemical pActivity 4.9
- POLB (DNA polymerase beta): biochemical pActivity 4.6
- FFP: biochemical pActivity 4.75
- MAPT (microtubule associated protein tau): biochemical pActivity 4.65
- FTL (ferritin light chain): biochemical pActivity 4.35
- HTT (huntingtin): biochemical pActivity 4.5
- TGR: biochemical pActivity 4.35
